Gene list: GOMF_WD40_REPEAT_DOMAIN_BINDING
Species: Homo sapiens
Database: MSigDB 2026.2.Hs, GO molecular function
Description: WD40-repeat domain binding
Exact source: GO:0071987

Members (6):
CCT6A, CDC5L, DDB1, MAP1S, MYB, USP47
